# Insulin resistance syndrome

Organism: Homo sapiens
Source: DisGeNET, all sources
Class: Disease or Syndrome

Score below 0.1, mostly text-mined (62):
- ADRB3 (adrenoceptor beta 3)
- SERPINE1 (serpin family E member 1)
- ADIPOQ (adiponectin, C1Q and collagen domain containing)
- FABP2 (fatty acid binding protein 2)
- LPL (lipoprotein lipase)
- PLG (plasminogen)
- PPARG (peroxisome proliferator activated receptor gamma)
- AGT (angiotensinogen)
- APOB (apolipoprotein B)
- CD59 (CD59 molecule (CD59 blood group))
- ACE (angiotensin I converting enzyme)
- INSR (insulin receptor)
- IRS1 (insulin receptor substrate 1)
- LEP (leptin)
- LMNA (lamin A/C)
- MTTP (microsomal triglyceride transfer protein)
- ENPP1 (ectonucleotide pyrophosphatase/phosphodiesterase 1)
- TNF (tumor necrosis factor)
- ADIPOR1 (adiponectin receptor 1)
- RETN (resistin)
- ADIPOR2 (adiponectin receptor 2)
- APOA2 (apolipoprotein A2)
- APOA4 (apolipoprotein A4)
- APOC4 (apolipoprotein C4)
- BCHE (butyrylcholinesterase)
- CD36 (CD36 molecule (CD36 blood group))
- CETP (cholesteryl ester transfer protein)
- CP (ceruloplasmin)
- CRP (C-reactive protein)
- GCG (glucagon)
- GYS1 (glycogen synthase 1)
- IGF2 (insulin like growth factor 2)
- IGFBP3 (insulin like growth factor binding protein 3)
- INS (insulin)
- KRT16 (keratin 16)
- LIPA (lipase A, lysosomal acid type)
- TRIM37 (tripartite motif containing 37)
- NOS3 (nitric oxide synthase 3)
- PCSK1 (proprotein convertase subtilisin/kexin type 1)
- PDE3B (phosphodiesterase 3B)
- PIK3CA (phosphatidylinositol-4,5-bisphosphate 3-kinase catalytic subunit alpha)
- PIK3CB (phosphatidylinositol-4,5-bisphosphate 3-kinase catalytic subunit beta)
- PIK3CD (phosphatidylinositol-4,5-bisphosphate 3-kinase catalytic subunit delta)
- PIK3CG (phosphatidylinositol-4,5-bisphosphate 3-kinase catalytic subunit gamma)
- PKD1 (polycystin 1, transient receptor potential channel interacting)
- PPARA (peroxisome proliferator activated receptor alpha)
- PTEN (phosphatase and tensin homolog)
- ACSM3 (acyl-CoA synthetase medium chain family member 3)
- SHBG (sex hormone binding globulin)
- TPD52 (tumor protein D52)
- VWF (von Willebrand factor)
- NR0B2 (nuclear receptor subfamily 0 group B member 2)
- PPARGC1A (PPARG coactivator 1 alpha)
- SLC27A4 (solute carrier family 27 member 4)
- SIRT1 (sirtuin 1)
- TM6SF2 (transmembrane 6 superfamily member 2)
- CHDH (choline dehydrogenase)
- ABCG5 (ATP binding cassette subfamily G member 5)
- ABCG8 (ATP binding cassette subfamily G member 8)
- PNPLA3 (patatin like domain 3, 1-acylglycerol-3-phosphate O-acyltransferase)
- LPAL2 (lipoprotein(a) like 2 (pseudogene))
- LOC102723407 (immunoglobulin heavy variable 4-38-2-like)

UMLS: C3714619
